KCNMA1-AS2
Homo sapiens, Enrichr library lncHUB lncRNA Co-Expression

Set type: genes whose expression correlates most with the named gene across public RNA-seq samples
Resource: https://amp.pharm.mssm.edu/lnchub/

Genes (100):
TAS2R50, KIAA0825, C11orf65, BDP1, POU5F2, PHC3, TAS2R4, ZNF507, USP45, ANKRD36, GPR52, CCDC144A, ZNF407, OR14A2, ATXN3, SLC4A7, N4BP2L2, MBD5, TAS2R19, ANKRD30A, KCNRG, ASH1L, OR13G1, FLG, DIP2C-AS1,
ARID2, OR11H12, KMT2C, ATXN1, TAS2R3, ADRA1B, NOTCH2NLA, ZNF587B, FAAP24, TAS2R13, ZBTB37, ANKAR, ZNF460, ZNF484, CCDC7, CEP89, AGO3, KIAA1328, MON2, OCLM, BLTP1, POTEG, GPATCH1, MAK, ZNF141,
LRP1B, TAS2R20, ZNF717, ADAM20, ELOA2, ZNF782, RHPN2, POTEI, TNRC6B, ZNF91, USP17L7, ZNF236, SHPRH, ZNF814, PLEKHA3, BAZ2B, PRSS37, DOK7, MAPK15, SPATA31G1, SPATA12, INO80D, OR1L6, VPS13B, ZBTB20,
RC3H1, OR1L4, HAPSTR1, OR14K1, OR11H1, CDR1, WDR74, TAS2R30, BRWD1, WDR88, ZBED6, CALHM3, LPP, UBN2, TAS2R31, GDAP2, PRSS48, ALMS1, ANKRD36B, NUDT19, ELK4, CPLANE1, ZNF483, PBOV1, ZC3H6
